positive regulation of fibroblast migration
Sus scrofa, Gene Ontology annotations

Any process that increases the rate, frequency or extent of fibroblast cell migration. Fibroblast cell migration is accomplished by extension and retraction of a pseudopodium.

Identifier: GO:0010763
Synonyms: positive regulation of fibroblast cell migration
Parent terms: is a regulation of fibroblast migration; is a positive regulation of cell migration
Regulates: positively regulates fibroblast migration
Aspect: biological process
Evidence codes: IEA electronic annotation; ISS sequence or structural similarity

Genes annotated directly (1):
- TGFB1 (transforming growth factor beta 1): involved in, ISS; IEA

Genes annotated directly: involved in, IEA (6):
DMTN, BAG4, THBS1, ITGB1, DDR2, PRKCE
